Organism: Rattus norvegicus
Source: Gene Ontology annotations
Aspect: biological process
Evidence codes: IEA electronic annotation; ISO sequence orthology; ISS sequence or structural similarity

Genes annotated directly (4):
- Zranb1 (zinc finger RANBP2-type containing 1): involved in, IEA; ISO
- Usp13 (ubiquitin specific peptidase 13): acts upstream of or within, ISO
- Yod1 (YOD1 deubiquitinase): involved in, ISS; ISO
- Otud6a (OTU deubiquitinase 6A): involved in, IEA; ISO

GO term: protein K29-linked deubiquitination
A protein deubiquitination process in which a K29-linked ubiquitin chain, i.e. a polymer of ubiquitin formed by linkages between lysine residues at position 29 of the ubiquitin monomers, is removed from a protein.
Identifier: GO:0035523
Synonyms: protein K29-linked deubiquitinylation; protein K29-linked deubiquitylation
Parent terms: is a protein deubiquitination
